Organism: Candida dubliniensis CD36
Source: Gene Ontology annotations
Aspect: molecular function
Evidence codes: IEA electronic annotation

Genes annotated directly (1):
- ASC1 (40S ribosomal protein RACK1): enables, IEA

GO term: translation regulator activity
Any molecular function involved in the regulation of initiation, activation, perpetuation, repression or termination of polypeptide synthesis at the ribosome.
Identifier: GO:0045182
Parent terms: is a molecular_function
